# RNA folding chaperone

Organism: Schizosaccharomyces pombe
Source: Gene Ontology annotations
Aspect: molecular function
Evidence codes: EXP inferred from experiment; IBA biological aspect of ancestor; IDA direct assay; ISO sequence orthology

Binding to an RNA or an RNA-containing complex to assist the folding process.

Genes annotated directly (8):
- lsm8 (U6 snRNP-associated protein Lsm8): contributes to, EXP (has input snu6) PMID:32518066
- lsm2 (U6 snRNP-associated core protein): contributes to, EXP (has input snu6) PMID:32518066
- lsm4 (U6 snRNP-associated protein Lsm4): contributes to, EXP (has input snu6) PMID:32518066
- sla1 (La-motif domain-containing protein): enables, IDA (part of tRNA folding) PMID:22203678; IDA PMID:28977649
- trm1 (tRNA (guanine-N2)-dimethyltransferase Trm1): enables, IDA (part of tRNA processing) PMID:37805140
- imp4 (U3 snoRNP-associated protein Imp4): enables, IBA
- gnr1 (heterotrimeric G protein beta subunit Gnr1): enables, ISO (has input ter1; part of telomere maintenance via telomerase)
- lsm3 (U6 snRNP-associated protein Lsm3): contributes to, EXP (has input snu6) PMID:32518066

Identifier: GO:0140691
Parent terms: is a molecular_function
